Compound: FTIVAZIDE
Species: Homo sapiens
Database: Probes & Drugs

Targets (5):
- ALPL (alkaline phosphatase, biomineralization associated): biochemical pActivity 6.46
- MPO (myeloperoxidase): biochemical pActivity 6.34
- GAA (alpha glucosidase): biochemical pActivity 4.4
- NT5E (5'-nucleotidase ecto): biochemical pActivity 6.85
- IAP: biochemical pActivity 5.72
